# cerebral atherosclerosis

Organism: Rattus norvegicus
Source: Alliance of Genome Resources disease annotations
Evidence codes: IEA electronic annotation

An atherosclerosis of the cerebral vasculature.

Associated genes (1):
- Kalrn (kalirin, RhoGEF kinase): implicated via orthology, IEA based on KALRN (Hsa)

Identifier: DOID:12720
Synonyms: cerebral atheroscleroses
Parent terms: is a atherosclerosis
